Neuron, Brain, Medulloblastoma
Homo sapiens, CellMarker 2.0

Cell Ontology: CL:0000540
Papers: Resolving medulloblastoma cellular architecture by single-cell genomics. Nature 2019 (PMID 31341285)
Tissue: Brain
Condition: Medulloblastoma

Marker genes (7):
- CDK1 (cyclin dependent kinase 1): experiment (PMID 31341285)
- RRM2 (ribonucleotide reductase regulatory subunit M2): experiment (PMID 31341285)
- SOX4 (SRY-box transcription factor 4): experiment (PMID 31341285)
- STMN2 (stathmin 2): experiment (PMID 31341285)
- SYT11 (synaptotagmin 11): experiment (PMID 31341285)
- TOP2A (DNA topoisomerase II alpha): experiment (PMID 31341285)
- ZIC1 (Zic family zinc finger 1): experiment (PMID 31341285)
